Organism: Mus musculus (genes given as human orthologs)
Source: Harmonizome dataset Allen Brain Atlas Adult Mouse Brain Tissue Gene Expression Profiles
Set type: tissue
Association: gene-tissue associations by differential expression of gene across tissues
Measurement: gene expression by in situ hybridization

High expression (841):
ZGRF1 EVPL SKIC2 RASSF10 NXPE3 TSKS DMP1 PYGB VSX1 PARD3B EPRS1 CHODL MRPL54 RNF113A TREX2 RAMAC KLHL40 THRSP RWDD1 NIF3L1 GANC SPDYA NABP1 ORC1 KLHL6
HDDC2 GTF2A1L CCDC9B GEM RHBDD3 UFD1 MAK16 AP1G2 APMAP TMEM126B EID3 CRYGS TUFT1 CYREN STK32A UTS2B RPAIN NAPG TRIAP1 MEP1B VCPIP1 PGAP4 COQ10A ARL14EP CFL2
CALR SLC45A4 ORAI1 KNOP1 NINJ1 FBXL18 SLC25A30 TRAPPC12 PSMD6 GPR107 CISD3 KIF6 TAB3 ATP6V1H ITGA9 RMC1 GORAB BLZF1 MOCS3 NBAS UBE2D3 TMX3 TFEB MRPL47 SHISAL2B
CDX4 GRAP TMPRSS12 NCF1 SMC1A SFTPC ABCF1 TMEM207 KCNJ14 FSAF1 GAL3ST1 KLHL27 ABCB9 KCNRG DDX56 HGSNAT RUVBL2 CIDEC RAD1 G6PC3 CELSR2 INO80D POLL OSTF1 TMEM87A
EIF1AX CMPK2 MTIF3 CSRP3 CCT3 TMEM184C DFFA ERAL1 ANO4 PWWP2B MUTYH C2orf69 CEP250 SCAMP1 SEC14L4 EXOC4 UPK3BL1 FLT4 TM2D1 TMEM86B IL40 ANXA7 PARP2 MRPL21 HEXIM2
XK TTK ADAMTS14 ADAM23 ATP5MF BRIX1 UTS2 DNAJA1 ARHGAP9 FES ZMYM1 ATR MARCHF5 CXCR3 LRRC61 ABCA1 ATG2A HELQ ZSCAN22 HTRA4 KCTD15 RIOX1 CD151 UPP2 ENTPD3
PKN3 ZIK1 TAPT1 LSM3 POLG2 VPS18 AHNAK2 ANGEL1 CCDC198 RPGRIP1L SCAPER DQX1 SNX2 PPIG RADX GEMIN8 RNASEH2C PRMT1 KLK14 FAM120B SCRN2 VIRMA CYP27B1 SEM1 PFN3
PMS2 SLC41A2 ABHD6 IZUMO3 CCDC85B TANGO6 GTPBP3 SENP5 FERMT3 WDR91 ESRP2 USP5 PTCD3 EPC2 PRIMPOL ESD SRXN1 NDUFA9 PAQR7 ERCC5 PAQR9 RPP30 L3MBTL4 MSC H1-3
TIMM10 PPL PROSER1 INSR EXOC3L1 MAPK8IP1 PIGO PTGDR2 P2RY2 ZNF354B MAEA USP20 MRPS34 ABCF2 EIF2AK1 CAPN2 TGM1 ANKRD35 NME1 ZNF449 BCL2L13 IGSF10 STAR LAYN WDR7
BUD23 LZTS2 NIPBL GLRX YTHDF3 AHDC1 ACOX2 NUDT5 VAMP3 CPA2 STAM OSBP PLSCR5 CTSE ZNF146 TDRP ECI1 CCR7 RGP1 POLRMT SCN4A DIS3 GLYAT UBR1 TMEM185A
MSH2 UBE3D KLRG1 CLMB DAZAP2 SPRTN SHISA4 CNNM2 NOL9 BEND6 CAT POLR1F ARHGAP15 TPD52L3 NEK9 ITM2A CA1 YEATS2 MTAP PFDN1 MFAP3L MFSD8 ARHGEF18 VAX2 PACRG
MLEC HSPB1 NXT1 TRAF3IP3 TNS1 GXYLT1 RABGEF1 CCDC110 ANKRD16 CCR9 PSMG1 SCRN3 LNX1 CASP14 FDXR CRYGN DMRT3 CKAP5 MTM1 DIAPH1 DSC1 NOG RALA GULP1 BOD1
EIF1AD BATF TMEM43 CKB REL PPP1R14B MCAM MPI SGCA BRAT1 CAST NHS COASY ARHGEF11 MTHFD1 SNRNP25 SARM1 TMEM121 SNN CCDC186 CEP152 MED21 HSPB2 DCP2 MSANTD1
CCDC154 AGMAT DHDDS TBC1D19 HOXC10 LYPLA2 SLC25A45 TYW1 TTC36 NDUFB2 CREBL2 AP1M1 BLTP3A SRP19 SMYD4 DACH2 RECQL NCBP3 POR CAPN1 TNNI1 SURF2 CCDC43 PCYT1B PCYT2
STX18 GGA3 SLC60A2 MOGS LYZL4 UBLCP1 BCL2 C5orf15 DYNLT3 RBAK CD99L2 C3orf38 ENTPD7 TIMM8A HMCN1 ME1 EDF1 MRPL46 PHOSPHO1 ENPEP PNKP TSEN15 STK39 TTI2 ANXA4
SLC25A25 COPS8 SIMC1 BCHE CYBC1 EPB41L3 SCAMP2 PAPPA VPS36 DPYSL3 CEP295 EMID1 TMEM213 GPSM1 STK10 CLCN6 THEM6 OR4B1 MRPL17 NEUROD4 FAM228A EHD3 LMOD2 GMPR FBXL15
DNPEP ABHD17A NKIRAS1 TULP1 PSMD12 SMIM20 MAP3K13 S100A10 PRAF2 TAL2 TMX2 MCM9 MRPL43 TRAPPC4 LPIN3 RIPK1 LIPF CFAP184 JAK1 FAM8A1 WNK4 DDX10 AP1AR EBAG9 TELO2
VGLL4 ATP6V1G1 ZFAND2A IMPA1 ARL4C WASHC3 CCDC191 EXTL2 TMEM62 SLC35F2 C11orf52 CTHRC1 JAKMIP2 KIF12 TRADD CCDC158 PFDN2 POMT1 EDEM3 R3HCC1L PHTF1 GALK2 CEP290 HIBCH CST8
AKR1E2 SLC7A2 TMEM165 GYS1 MROH9 ASF1A SLC2A8 PLBD2 STX8 AP2M1 NSRP1 FDXACB1 LGI3 MIPOL1 SDHD NOL12 SUPT4H1 BET1L RAB3IP TARS2 TNFSF13B ELAPOR2 ANKRD9 IP6K3 PPP2R2A
ZNF420 NDUFB5 DMGDH CACYBP NAXE DCUN1D5 ENO3 SLC5A7 NDUFS8 SAP30L ADAM19 TINF2 PREB IKBKG SMIM12 COL4A6 KLHDC9 EPHB2 MAP3K9 FAF1 GUK1 ZFYVE9 AGPS ATP6V0E2 FBLN7
HSD17B7 DNAI7 USP33 SGCD GLRA4 SPATA21 ABCA9 EEF1AKMT2 LOC728637 KLF8 CAPZB METAP1 SMU1 P2RX6 PPP1R3G WWP1 ATP23 IL12RB2 P2RX5 MVB12A TNK2 ELMOD2 ADIPOR1 PUM3 TBC1D5
HPN CHD9 RAB39B SLC18A3 RFT1 HIF1AN DYNC1LI2 CDK8 NDUFB10 NUCB1 RNASEH2B CSE1L CSK RPF1 CAMK1D UFM1 ABCA6 ZSWIM2 FYB2 RBM46 FNDC10 CD55 SLC7A14 RUBCN CD164L2
FLJ22184 ZDHHC9 TSEN2 RRN3 NSD1 CBY2 DUSP22 MKNK2 PIAS4 MIS18BP1 LIG3 M6PR HPD B3GALT5 CCDC87 FAM13C SLC2A9 CLINT1 MRPS2 ABCA5 CHPF NCOA7 SYNDIG1 XKR6 ALG2
TMIE ATRX ZNF454 RAB3GAP2 SUPT3H SLC25A39 SMIM7 GSR TMEM216 EIF5A2 MRPL44 LRRC26 ACTR5 CSAD TMEM14A GDAP2 SPIRE2 IPO8 IGHMBP2 APOBR CHRM2 CPVL KRT13 HADHA KLF12
ST6GALNAC1 CDA LDHC SMIM19 UBE2L6 HDLBP TATDN1 TBC1D31 DIPK1B NCDN RAPGEF1 MEA1 FHIP2A CDK1 FADS6 IMP3 KBTBD3 ACYP2 HFE LSG1 PAQR8 WARS2 NUFIP2 ANO6 ATP8A2
USP14 RIT1 SNIP1 HAUS3 TMEM150B MTREX COPS9 ZHX3 GATAD2A S100G MOB2 EEF1AKMT1 BCO1 KNSTRN WDR59 LYRM1 PNPT1 ST13 DYNLRB1 SACM1L DDX47 UBE4A MDFIC EIF2S3 CRIPT
NEFL SLC9A7 PDCD6IP TTLL11 SSTR3 ABCA3 FMO3 PLS1 C5orf47 SF3B4 NOL6 COX14 NSUN2 ASXL1 LYPLA1 CIT KRT25 ACKR4 DEGS1 DPCD FUNDC2 SOCS5 TCF15 FAM135B ACSL5
DARS2 CDKN3 RICTOR WDR45 PARVA RIMKLA LRRTM4 TTLL1 CPT1B DDX59 HARS1 MRPL41 GP1BA SELE DPP9 PRPF8 MANBA ZC3HC1 PLEKHB2 COQ6 MANEA NIPA1 NECTIN4 OR13G1 PHAX
IPO11 TMEM102 OSGEPL1 PHF6 EXOC2 SERPINE1 RNF133 DEXI ATXN7L2 COPE ISCU CALN1 S1PR2 DDX52 FIG4 BICD1 FAM221B CLIC3 TXNL4A MRPS18A RHOBTB1 MRPS18B C1orf159 MCTS1 METTL24
SDF2 CMC1 SEC23IP WDFY2 MMP1 CPNE1 ALKBH4 SLIRP ITPR2 ATMIN MRPS35 ARMCX2 ZDHHC3 IPO4 ZNHIT6 WDR81 TMEM41B PCYT1A GUCY2D TMCO6 SMCR8 FBXW10 ARL14EPL MUC5B ATP6V1B2
ACKR1 BCAP31 MAP7 PDE11A GPN1 ARMC3 MISO1 PYROXD1 TRMT10A ANAPC1 LRIG2 HEPACAM2 SALL2 MPC2 GPR45 AKAP14 TBC1D2B RNF8 SPPL2C AGTPBP1 LARS1 RNASEH2A NDUFV1 PSD4 METTL13
NHERF2 CSNK1D CDV3 PCYOX1L ZCRB1 NUDT22 PPP2R2D SMARCAL1 TREML2 LRRC75B TRPM2 ZKSCAN8 SH2D3C SS18L2 VAC14 SLC25A33 POLM SIAE CLEC6A CLDND1 C8orf58 SLC38A9 GLS2 NSMCE3 GLRX3
CFAP69 GPR180 CYB5R1 ANKRD29 ACTL7A ANXA2 FCHSD2 C1orf116 DARS1 PTRH1 LOC390937 MUS81 DRG2 ABCD2 VIPR2 PTPN20 PRADC1 TUBB1 C6orf47 TRIM72 MRPS33 ZNF8 PDCD2L GPR82 APLP1
VAMP8 TM9SF2 TMEM63C SHE TRIM42 PGS1 TVP23A TASL C3orf62 REXO2 LPCAT2 GPR119 PAPOLB AREG RPL37 ITPR3

Low expression (606):
ACKR2, GPR161, GPR142, UNK, TREM1, HOOK1, ID2, FJX1, ZNF616, SOX4, OR5J2, UNC5D, HEG1, GLCE, D2HGDH, ZC3H6, DCAF12L2, CSHL1, GATA3, ARL4A, CCR8, SPNS3, ZNF354A, OR5I1, AGAP2,
DAPK2, PPP1R16A, SUSD5, MYOD1, SLC1A3, PCOLCE, PPCDC, OLFML1, TOM1, OR1L6, COL8A2, NOS3, MIDN, PCDHGB2, PCDHGA10, GTF3C4, PCCA, FOXD1, OSR1, AUTS2, IL20RA, ITGA1, ING5, BSX, NADK,
COL9A3, RAMP2, NT5DC3, PLIN2, SMAD2, OSGEP, FAM219B, SLC16A7, TXNDC2, KDM6A, TGFB2, FBXL16, ATF5, KL, ID3, RBM39, PRG2, LAMC1, CPNE5, MTPN, CCL5, BEX4, PNRC2, TOM1L1, TAF6,
STUM, PHF3, OR51I2, DNAI3, ZPLD1, RGMA, NPAS2, MLIP, CDC6, PPIC, EP300, TMEM176B, FOXF2, DXO, FAM217B, KCND3, ZC3H12B, F11R, EN2, SETD7, C1QTNF2, CNTNAP3, KIF4A, TRAT1, TCEANC,
MYRIP, TMEM119, DPPA2, CPNE2, RHBDF1, ARSB, PCDHGA7, NLRP12, FOS, SYNPO, SYT16, HOXB1, MYOM3, PSMB10, FOXL1, BTG4, SNRNP40, ADAM17, IYD, ARGLU1, CCSER1, KAT8, THAP2, MAPK4, SLC6A6,
BCL11A, TRPC4, DTX3, MYL12B, TMEM64, MARCKSL1, PIM1, GATA2, ZNF865, RNF212, SH3YL1, TIPE1, PROX1, PDE9A, HIC1, GPR26, FSHR, FAM124A, RBFOX2, TXN2, OSBPL3, TXLNB, ZMYM3, COL9A2, TCP11L2,
CCDC15, PUM2, RNF2, SESTD1, DNAH2, CD300E, CDH9, SLC6A20, SMAGP, PTBP1, TPM3, EIF5A, ASPN, LOC152586, TENT2, CSRNP3, TMEM47, SYT8, HOXA9, LINGO2, PCDHGC3, SBF2, ALG9, SH3RF1, APOBEC4,
OTOG, PCDHGA3, HIPK2, OR6A2, RTN4RL1, IFRD2, KLF6, TOR3A, PLK2, IL10RB, C1QTNF4, FCER1G, GPR20, SMTNL2, SH3KBP1, LAMP3, PCDHGA12, SUSD6, PLK5, CDKN1B, ITGAE, SLC35F1, ARID5A, HNRNPF, CRISP2,
FRAS1, COL22A1, MTRF1L, CLMN, RELL1, GRB7, SPMAP2L, C1QB, LRRK2, LIPN, RGS8, RAD9B, SENP1, LPXN, EYA1, LYPD6, ACVR2A, MEI4, ALG3, FZD4, STAG3, MUSTN1, DAPP1, KLF4, NPY,
POLQ, CCNY, KIT, SLC11A1, NFATC2IP, PRKAA2, GRIK5, OPN3, SSH2, PRPH2, CXCL14, FAM227A, ZEB2, KCTD12, STARD7, RIPOR2, LAMB1, KCNG3, MTARC2, SYCP2, ZPR1, DNAAF6, DNAL4, CALB1, HDC,
SLC15A3, CRTC3, NFKBIL1, LGR6, TMEM114, ZNF641, TMEM138, BAHCC1, GPRIN1, ARID1B, XRRA1, UTP15, CCDC134, NEURL2, IL16, ZNF496, LAMA4, SUCLG2, RNF215, PRDM10, ZIC2, EVI2B, FOXG1, NEURL4, CHRM4,
SLC26A3, GEMIN4, GABRG3, PABPN1, XYLT2, FOXJ2, ACMSD, ARSK, MAP3K19, NR3C1, OR10J5, RASSF7, SLC25A44, GPR146, TEK, PLSCR4, GSX1, INTS14, CRIP1, VRTN, LHX2, DYRK1B, LHFPL1, SEMA6C, DCAF11,
CSNK2A2, SEPTIN5, TNFRSF19, PDGFRA, ARL15, SAR1A, CRNKL1, STEAP3, CDC42EP4, DIPK1C, CYS1, PCK2, MEIOC, NUMBL, NHERF4, HSPA12B, FRMPD2, CYBB, FAM167A, MYCBP, LRRC59, SLC12A7, MYO1H, CTDSPL, WBP1,
C1orf21, NEO1, DEUP1, ADGRF5, OR2C1, TRIB3, GPR19, SLC39A1, SLC22A6, STAB1, SLC2A13, HEXB, MAN2B2, RALGAPB, TCFL5, SLC6A13, TMEM237, TSLIG2, CCN5, MEF2D, SKI, MDM4, TMEM53, BDH2, ADAM10,
COMMD3-BMI1, ADH5, PICK1, KIF24, GLDC, TMEM236, CFB, PPP6R2, EBF1, CLEC11A, NUP153, MPZL3, CHRM1, GMNC, ADAMTSL1, SRP68, FBXL19, ARHGAP33, CASZ1, AMELY, VPS13B, MEIS3, SH3BP2, GADD45G, NFYA,
CDH11, ZNF286A, RMDN1, C8orf74, RPS10, RIMS3, LHFPL2, NUPR1, DIDO1, PCSK4, ZNF428, PCDHGA9, PRF1, FADS1, FAM217A, HAND1, SUMO2, MARVELD1, REC114, SNX33, DCAF7, RELN, SYT1, TTLL6, USP12,
MYBPC2, PLA2G5, CXADR, PCGF1, SDC3, RCVRN, CCAR1, TMEM164, ZNF445, TTC14, MESP2, MYL1, MANSC1, OPN4, PCDHGA11, POU2AF3, WNT5A, ADAM12, ARHGAP31, KANSL1L, UBE2Z, AMACR, KHSRP, CXCL10, METAP1D,
KCNK7, GASK1B, IGSF8, MARCHF4, PDE7B, LOXL2, CELF4, TRAK2, FAAP100, TRMT9B, CIMIP2B, SGSM2, LIMS2, LARP1, HMGB4, C11orf96, BMP2, FBXL3, SH3RF3, PHC1, PTCRA, SNX30, SLCO2A1, MED1, SOX8,
ALDH2, ASTN1, ARMC12, FOXA1, CD79A, AHCTF1, GLG1, PAMR1, TRIM6-TRIM34, RBFOX1, PGM2, ACTR2, CHML, FCGRT, CEBPD, TMEM72, SP4, ERCC8, ARFGAP1, MRGPRX4, BORCS6, UCP1, MKI67, IFI35, PCDHGC4,
RBPMS, ZBTB39, ARHGAP42, ATP13A5, CTSS, TMEM171, SMTN, MIXL1, GALNT14, MEF2C, GALNT15, PCDHGA4, MEAF6, ANKRA2, RNASE12, COL8A1, RHOBTB2, CCL20, TFAP2D, PCDHA10, TMEM52, PCDHGA1, OR56A4, PCDHA9, SMOC2,
RRM1, PCDHAC1, GPR162, STRA8, ZNF667, SLC6A3, INHBA, NACC1, TNRC6B, CDK13, MAST4, CNOT7, MANSC4, PARP12, MIER2, ODF2, ACTL9, GBP5, GABPB2, XCL1, CNOT3, HPCAL4, ABTB1, FKRP, KRT40,
ARHGAP17, SELL, FSD2, CDIN1, GABRB1, SELPLG, ODAM, ZNF397, CEMIP, WDR38, SPEM2, PNLIPRP2, UBE2B, CXorf66, UNCX, DGKB, RBM10, TRPC3, HPX, GPX8, MYO1E, TXNDC11, WIPF1, AP2A2, LTBP1,
STRA6, BPIFA3, SH3TC1, SELENOS, XBP1, RETN, NCOR1, TSPAN14, SNCA, MFGE8, FBLN2, PDZRN3, IGFBP4, C10orf71, RPS6KA2, COQ4, SEMA3G, SON, RFX6, RASSF1, TAAR9, SUPT5H, PLEKHF1, PIK3CG, BPIFA1,
H2BC7, ASAH1, TSPAN5, RYBP, GRIA1, TSSC4, OTX2, AGL, RXRG, WLS, CASP7, ATXN1, CORO2B, METTL2A, ADORA2B, SYCP1, CHD2, PCDHA3, SLC6A1, ZFP3, HDGFL3, LDB1, DHX33, KLRB1, DOT1L,
TRPC7, TUB, PLTP, TULP3, STON1, SLTM

Gene list: superficial stratum of r3Lim
